Organism: Homo sapiens
Source: ChEA3 tissue library, upper GI
Content: genes co-expressed with the factor in samples of this tissue

Co-expressed genes (300):
EIF4A1P9, RPS24P17, SERTM1, RPL6P8, ABCG4, RP11-889L3.4, GAGE10, RP11-54D18.4, GJC3, RPS2P55, MS4A14, TMEM121, RP3-468K18.5, RPS18P13, NPY1R, PDXP, C1orf146, CGA, MLST8, FRG2, PPY, USPL1, RPL18AP16, GBE1, SPESP1,
DENND10, MTMR7, NARS2, RP11-307I14.2, SCML1, LEAP2, YEATS4, RPL21P127, KRABD3, RP11-17M15.2, KRT8P12, PMS2P10, MRPL23, NPM1P25, SLC35F2, ZNF616, CMC4, RPL23AP3, BCAS2P2, TIMM10, CCDC106, DIPK2A, NINJ1, FRA10AC1, RPS18P12,
AGBL3, ZNF644, RPS4XP7, UBN1, GPR158, LSM14A, AC006011.4, RPL23AP52, CTD-2515H24.1, STK32B, CARINH, ORMDL1, TDRD1, TCEAL5, MINDY3, RP11-175B9.3, SLC4A1APP1, AC009237.11, CTD-2108O9.4, SNRPCP11, RP11-7G12.1, SNRPCP10, KB-1907C4.2, EXOC1, ANKRD30BP2,
FBXO24, BCLAF1P2, H2AZP4, PPIAP23, TUBB3P1, SMIM10, SEC23IP, THPO, PALM2AKAP2, GAGE12E, RPS23P1, CENPT, TCEA1P4, ZNF735, C1orf21, AMN1, SETP6, PGM3, CTD-2248H3.1, RP1-140J1.4, CTD-2503O16.1, RP1-308E4.1, RPL5P35, RPS12P24, AF186192.5,
CHKA, COQ9, CDK19, GRP, EMID1, CCDC25, RP11-25I15.1, DZIP3, PPP2R5C, PTMAP3, GTF2IP7, RPL23AP75, PSMC3, POM121L9P, RPL23AP38, IGSF8, AC009950.1, SCML2, MRTO4, KANSL3, FOXG1, RP11-267J23.4, ESYT3, CEP104, RP11-848P1.9,
PHF7, EXOSC1, MLH1, RP11-309L24.6, DECR2, TCEAL4, PDE1A, ZNF670, METAP2, NPIPA8, MTFMT, CTC-359D24.3, PABPC1L, PLIN2, OGFOD1, ACER1, SMCO4, B4GAT1, AC244489.1, OTUD4P1, RPL21P33, ITGB8, MTND2P29, CAMK2D, RP11-571F15.3,
TMSB10P1, RPL12P20, ZNF12, EBF3, ZNF418, NAXE, RP11-651P23.2, ZNF500, RP11-157K17.5, AC019050.1, DENND4C, DRD2, CTD-2179L22.1, TMEM25, MECR, CTD-2207O23.10, TFB2M, VAMP2, TRMT1L, MRO, RP11-79E3.1, TLR1, HDIP1, RP11-433P17.1, AJAP1,
OXSM, MINDY1, RPL7L1P3, IL12RB2, LARGE1, JAKMIP3, SLC37A4, RP1-290I10.2, ABHD11, ZNF662, GRK6, SSPOP, WRNIP1, LINC00265-2P, BDNF, RP11-434D2.9, LYSMD1, TAS2R64P, AL354828.1, RP11-420K10.1, LAGE3P1, C9orf153, SPDYA, ZNF25, ALDH5A1,
PRAF2, DYNC1LI2, GABPA, CMIP, MPPE1, ARAP3, GTPBP4, SLC10A1, SAFB, ZNF516, H2AC9P, FTH1P12, ZNF587, RTL10, RP11-290D2.5, CCDC124, TAB1, SMIM10L2A, PIGC, EIF3EP2, MTNAP1, RP11-395P16.1, KISS1, C10orf55, IFNW1,
CTC-451P13.1, FUNDC2, AC010132.11, DNAJC19P6, NKAIN2, CDYL2, ANGPTL1, FGF5, LINGO3, EIF3D, HNRNPA1P47, PGAP6, SMIM29, GINS4, OSGEPL1, PNLIPRP2, FOLR3, BMP8B, RP11-448N11.2, DQX1, PARP1P1, BTG1, SEC14L2, LSM5, PIANP,
PBLD, RP11-849F2.7, RASSF8, PNO1, CKLF, GPAA1, MARCHF2, PPM1F, MRPL36, NSMCE4A, AKAP11, DMAC1, RP11-77O7.1, POLR3GL, IL10, AC016708.2, RPL21P131, ASB9, RPL7P15, AC104306.1, CASK, ZNF691, GOLGA2P9, ORM2, TWIST2,
LMAN2L, MORC1, IGSF22, HOXB7, RPL5P26, LRIG3, SCUBE3, PRSS53, EMILIN3, OXLD1, MTFR1L, NSD2, H2AC18, FRMD1, SLC39A11, PDCD2, TSPAN9, SLC25A11, ZMYM6, SUGP1, NPM1P24, CPNE3, TIMM8A, AP3D1, RP11-2H8.4

Transcription factor: ZNF112 (zinc finger protein 112)
